ZNF280D (zinc finger protein 280D)
Homo sapiens, ChEA3 tissue library, adipose

Content: genes co-expressed with the factor in samples of this tissue

Co-expressed genes (300):
CAPS2, KANSL1L, BAZ2B, ZC3H6, MDM4, NSD3, INO80D, ZNF292, ZNF493, B4GALNT2, ZNF611, CLASP2, EPC1, RABGAP1L, PCM1, ZNF471, N4BP2L2, EFHC1, SOX5, DIAPH2, ZNF431, THSD7A, WHAMMP3, ZNF141, ANKRD36B,
ELK4, ZNF708, BLTP1, CFLAR, USF3, MPV17L, ZSCAN30, LYST, PHF3, NFAT5, ATF7IP, ZNF429, SHPRH, SMAD2, DDHD1, ZNF264, ALPK1, XRN1, CFAP69, PLEKHA5, ZBTB37, ZNF44, GAB1, FMO5, PHC3,
RBMS3, SCAI, ZNF780A, GOLGB1, HYCC2, ZNF347, SPEF2, ZNF675, ZNF529, CTD-2554C21.2, UBN2, RP11-1023L17.1, ZNF208, KCNV1, UTRN, SCAND2P, GALR1, TAB3, FGF13, CRYBG3, ITSN2, MLLT10, SMG1, ZNF621, DMD,
MCPH1, BX004987.1, IGFL4, AKAP11, MAGI2, BDP1, FBXO25, SMARCA2, AGO3, LPP, MKLN1, EBF1, DYNAP, NPIPB4, TRMT10B, ZFP14, ANKRD12, DGKH, EYS, ZNF780B, LRIG2, VPS13C, AKAP9, BRWD1, DMAC2L,
CCDC30, SBF2, SCAF11, FGD4, MCM9, ZNF808, BRAF, CCSER1, FIGN, ZNF736, ABCA10, POTEC, NFIB, SLFN12L, CHD9, SSBP2, DICER1, MYCBP2, TTC21B, ODF2L, ZNF626, BRD10, ELF2, ZBTB44, SECISBP2,
ZNF737, NRIP1, HELZ, FRYL, CWF19L2, KRIT1, MAK, GOLGA4, HERC1, CCDC91, BP-2189O9.2, ABCC9, KMT2C, ADAM32, SGK3, CCDC66, SENP7, KMT2A, PFN1P2, ZNF704, CSPG4P12, BTBD8, PREX2, TAF1, MRTFB,
ZNF765, CTD-2245F17.3, ZNF587, NFIA, ERVW-1, CREBRF, FOXN3, SCAPER, RP11-33B1.1, AFF1, GPR155, RP11-646I6.3, DIP2C-AS1, ABCA6, DRC8, RBM28, KAT6B, CEP126, PLCB1, ASH1L, AK9, NRDE2, FAM13A, FBXO15, CHMP1B2P,
AKR1B15, CYP46A1, POU2F1, CEP162, DNM3, AC024560.3, PLEKHM3, MAML2, FPGT-TNNI3K, BMS1P1, PUS7L, CCDC171, SYNE2, RP11-124L9.2, ASB4, RIF1, TUT4, SLC35A3, ZNF595, MED13L, ZNF91, ABCA9, BMPR2, NIPBL, ANKRD20A19P,
PRDM5, FAM184A, MLH3, POLK, RP11-386I23.1, BOD1L1, CARINH, ACSM2A, STK3, USP31, GCSAML, ZNF814, KMT2E, EFCAB13, ZNF549, NR2C2, ALMS1, STARD9, FBXL20, TTC34, ZNF160, ZNF791, SP1, TMEM161B, ZDHHC21,
EPB41L4A, ARID4A, DGKE, TPH2, ZNF33A, ANKRD20A3P, BRWD3, LRRC37A3, CCDC186, KLHL24, OPRM1, BICRAL, GOLGA8R, LATS1, NHSL2, NCBP3, CYB5R4, SLK, PPP1R12B, ZNF782, OGA, MAPKAPK5, ATF7IP2, CENPC, TIGD1,
ZNF441, SENP6, SPATA6L, MON2, GPATCH2L, SERPINA10, EDRF1, ZNF667, SYNJ2BP, RUNX1T1, ZNF136, LRRC37A2, ARHGAP21, RSF1, WNK1, CEP152, INO80C, NOTCH2NLA, ANKRD20A8P, ZNF470, EPPIN, TRDMT1, KDM3A, ZNF507, PER3,
L3MBTL1, CH17-472G23.4, ZEB2, UBR2, HIPK3, ACSM2B, RAB11FIP1P1, TMEM106B, CFAP70, FBXL2, RP11-15J10.8, POTEI, PIAS1, KANSL1, PRICKLE2, ATOSA, PCF11, SMIM8, THUMPD1, ZNF519, DDX6, ZNF701, CEP112, ZNF451, FAM117B
